meniscus
Homo sapiens, Harmonizome dataset TISSUES Text-mining Tissue Protein Expression Evidence Scores

A fibrous cartilage within a joint especially of the knee. (BRENDA Tissue and Enzyme Source Ontology, BTO_0001592)

Set type: tissue
Association: protein-tissue associations from automated text-mining of biomedical literature
Measurement: association by text-mining

Genes (134):
- ACAN (aggrecan)
- NOTCH1 (notch receptor 1)
- ADAMTS5 (ADAM metallopeptidase with thrombospondin type 1 motif 5)
- BGN (biglycan)
- PRG4 (proteoglycan 4)
- MMP13 (matrix metallopeptidase 13)
- ADAMTS3 (ADAM metallopeptidase with thrombospondin type 1 motif 3)
- ADAMTS4 (ADAM metallopeptidase with thrombospondin type 1 motif 4)
- CILP2 (cartilage intermediate layer protein 2)
- HHAT (hedgehog acyltransferase)
- MMP1 (matrix metallopeptidase 1)
- MMP3 (matrix metallopeptidase 3)
- FMOD (fibromodulin)
- SCAF8 (SR-related CTD associated factor 8)
- ANKH (ANKH inorganic pyrophosphate transport regulator)
- DCN (decorin)
- LAX1 (lymphocyte transmembrane adaptor 1)
- KRT86 (keratin 86)
- LCTL (lactase like)
- VCAN (versican)
- SOX9 (SRY-box transcription factor 9)
- CILP (cartilage intermediate layer protein)
- COL2A1 (collagen type II alpha 1 chain)
- PGRMC1 (progesterone receptor membrane component 1)
- COMP (cartilage oligomeric matrix protein)
- IGF1 (insulin like growth factor 1)
- FGF2 (fibroblast growth factor 2)
- HLA-DPA1 (major histocompatibility complex, class II, DP alpha 1)
- RIMS3 (regulating synaptic membrane exocytosis 3)
- COL1A1 (collagen type I alpha 1 chain)
- COL10A1 (collagen type X alpha 1 chain)
- ENPP1 (ectonucleotide pyrophosphatase/phosphodiesterase 1)
- SETD1A (SET domain containing 1A, histone lysine methyltransferase)
- TGFB1 (transforming growth factor beta 1)
- HGD (homogentisate 1,2-dioxygenase)
- MSLNL (mesothelin like)
- ARHGEF11 (Rho guanine nucleotide exchange factor 11)
- COL5A1 (collagen type V alpha 1 chain)
- COL1A2 (collagen type I alpha 2 chain)
- TIMP1 (TIMP metallopeptidase inhibitor 1)
- MMP2 (matrix metallopeptidase 2)
- COL18A1 (collagen type XVIII alpha 1 chain)
- THBS4 (thrombospondin 4)
- GDF6 (growth differentiation factor 6)
- MMP25 (matrix metallopeptidase 25)
- TNF (tumor necrosis factor)
- CYREN (cell cycle regulator of NHEJ)
- MRI1 (methylthioribose-1-phosphate isomerase 1)
- MMP9 (matrix metallopeptidase 9)
- IL1A (interleukin 1 alpha)
- NAA10 (N-alpha-acetyltransferase 10, NatA catalytic subunit)
- IL1B (interleukin 1 beta)
- BIN2 (bridging integrator 2)
- FGF18 (fibroblast growth factor 18)
- SRY (sex determining region Y)
- SIK1 (salt inducible kinase 1)
- MTF1 (metal regulatory transcription factor 1)
- COL5A2 (collagen type V alpha 2 chain)
- THUMPD1 (THUMP domain 1 NAT10 acetyltransferase adaptor)
- COL6A2 (collagen type VI alpha 2 chain)
- RGS10 (regulator of G protein signaling 10)
- TSPO (translocator protein)
- PTGES (prostaglandin E synthase)
- BMP7 (bone morphogenetic protein 7)
- TAC1 (tachykinin precursor 1)
- ENPP2 (ectonucleotide pyrophosphatase/phosphodiesterase 2)
- CACNA1F (calcium voltage-gated channel subunit alpha1 F)
- COL6A3 (collagen type VI alpha 3 chain)
- CALCA (calcitonin related polypeptide alpha)
- CCL4L2 (C-C motif chemokine ligand 4 like 2)
- CDC7 (cell division cycle 7)
- CCL4L1 (C-C motif chemokine ligand 4 like 1)
- EPB41L1 (erythrocyte membrane protein band 4.1 like 1)
- TRIM47 (tripartite motif containing 47)
- CLCN6 (Cl-/H+ antiporter 6)
- MIA (MIA SH3 domain containing)
- WTIP (WT1 interacting protein)
- PLAU (plasminogen activator, urokinase)
- CCL3L1 (C-C motif chemokine ligand 3 like 1)
- LHB (luteinizing hormone subunit beta)
- PTGES3 (prostaglandin E synthase 3)
- CDC5L (cell division cycle 5 like)
- MAD2L2 (mitotic arrest deficient 2 like 2)
- CD44 (CD44 molecule (IN blood group))
- ARHGEF16 (Rho guanine nucleotide exchange factor 16)
- LUM (lumican)
- HBA1 (hemoglobin subunit alpha 1)
- LTBP3 (latent transforming growth factor beta binding protein 3)
- ADGRL4 (adhesion G protein-coupled receptor L4)
- TGFB3 (transforming growth factor beta 3)
- SLC9A6 (solute carrier family 9 member A6)
- HBA2 (hemoglobin subunit alpha 2)
- LTBP2 (latent transforming growth factor beta binding protein 2)
- NBL1 (NBL1, DAN family BMP antagonist)
- INHBA (inhibin subunit beta A)
- MMP14 (matrix metallopeptidase 14)
- CNMD (chondromodulin)
- KITLG (KIT ligand)
- KERA (keratocan)
- FGF7 (fibroblast growth factor 7)
- MED12 (mediator complex subunit 12)
- IHH (Indian hedgehog signaling molecule)
- CYS1 (cystin 1)
- SDC3 (syndecan 3)
- TARS1 (threonyl-tRNA synthetase 1)
- NPS (neuropeptide S)
- METTL13 (methyltransferase 13, eEF1A N-terminus and K55)
- FN1 (fibronectin 1)
- GDF5 (growth differentiation factor 5)
- GLB1 (galactosidase beta 1)
- HAT1 (histone acetyltransferase 1)
- SETD2 (SET domain containing 2, histone lysine methyltransferase)
- F8 (coagulation factor VIII)
- VEGFA (vascular endothelial growth factor A)
- BMP2 (bone morphogenetic protein 2)
- CCN2 (cellular communication network factor 2)
- MAZ (MYC associated zinc finger protein)
- BHMT (betaine--homocysteine S-methyltransferase)
- TET2 (tet methylcytosine dioxygenase 2)
- IGF2 (insulin like growth factor 2)
- TIMP2 (TIMP metallopeptidase inhibitor 2)
- TNC (tenascin C)
- TIMP3 (TIMP metallopeptidase inhibitor 3)
- CD34 (CD34 molecule)
- CXCL3 (C-X-C motif chemokine ligand 3)
- FGF1 (fibroblast growth factor 1)
- TNFAIP3 (TNF alpha induced protein 3)
- CXCL6 (C-X-C motif chemokine ligand 6)
- HGF (hepatocyte growth factor)
- WDR20 (WD repeat domain 20)
- IL33 (interleukin 33)
- KCNK9 (potassium two pore domain channel subfamily K member 9)
- SLC12A3 (solute carrier family 12 member 3)
- PTGS2 (prostaglandin-endoperoxide synthase 2)
